Organism: Homo sapiens
Source: Enrichr library Rare Diseases AutoRIF Gene Lists
Set type: genes associated with a disease
Resource: https://amp.pharm.mssm.edu/geneshot/

Genes (114):
TNF, CD24, IL3RA, HGF, NRM, MECOM, CASP3, NODAL, ARHGEF1, CD36, CD5, CDKN1A, HLA-DRB1, ABO, MAG, CSF3R, TET1, MPL, MKI67, FCGR3B, CBFB, IL10, NF1, BAD, ITCH,
NPM1, HLA-A, CD22, CD163, RARS1, ICAM1, TPO, HP, CDKN2A, ABL1, PTPN11, BCR, CBL, SRC, MPO, MNDA, KIT, ATM, SF3B1, STAG2, HIP1, JAK1, CD68, ASXL1, EPO,
RHO, CREBBP, CD7, PDGFRB, TET2, GAN, RUNX1, TF, MYC, CD33, KRAS, MX1, U2AF1, SRSF2, HRAS, CEBPA, JAK2, CD34, PDGFRA, FLT3, SCT, ANG, FAS, F3, IDH2,
NUP98, CD40, CD38, OLAH, GATA2, C3, SETBP1, PCNA, CD14, EZH2, ETV6, GPI, WT1, FIP1L1, CEL, MYB, PML, CDKN2B, CD2, CD44, NRAS, DNMT3A, REN, CD19, PDC,
TP53, EFS, BRAF, CD1A, INS, MMUT, FGR, CD86, GALE, IDH1, HOXA9, FGFR1, CD80, CD4

Set: Chronic myelomonocytic leukemia
